GO term: L-arginine transmembrane transporter activity
Species: Drosophila melanogaster
Database: Gene Ontology annotations
Description: Enables the transfer of L-arginine from one side of a membrane to the other.
Identifier: GO:0061459
Synonyms: arginine transmembrane transporter activity; L-arginine transporter activity
Parent terms: is a basic amino acid transmembrane transporter activity; is a L-amino acid transmembrane transporter activity
Child terms with annotated genes: high-affinity L-arginine transmembrane transporter activity (2)
Aspect: molecular function
Evidence codes: IBA biological aspect of ancestor

Genes annotated directly (3):
- CG5535 (uncharacterized protein): enables, IBA
- CG7255 (uncharacterized protein): enables, IBA
- slif (slimfast): enables, IBA

Further genes annotated to more specific terms (2):
CG4995, CG5646
